Organism: Mus musculus (genes given as human orthologs)
Source: Harmonizome dataset MPO Gene-Phenotype Associations
Set type: phenotype
Association: gene-phenotype associations from phenotyping studies of knockout mice
Measurement: association by various assays depending on phenotype

Genes (21):
- PTGER2 (prostaglandin E receptor 2)
- GHR (growth hormone receptor)
- LEPR (leptin receptor)
- AHR (aryl hydrocarbon receptor)
- CCS (copper chaperone for superoxide dismutase)
- CSF1 (colony stimulating factor 1)
- UBB (ubiquitin B)
- NOS1 (nitric oxide synthase 1)
- FANCL (FA complementation group L)
- MARK2 (microtubule affinity regulating kinase 2)
- HFM1 (helicase for meiosis 1)
- MLH1 (mutL homolog 1)
- CFTR (CF transmembrane conductance regulator)
- ESR2 (estrogen receptor 2)
- HERC2 (HECT and RLD domain containing E3 ubiquitin protein ligase 2)
- AKT2 (AKT serine/threonine kinase 2)
- CLPP (caseinolytic mitochondrial matrix peptidase proteolytic subunit)
- GNRHR (gonadotropin releasing hormone receptor)
- ZC3HC1 (zinc finger C3HC-type containing 1)
- NOS3 (nitric oxide synthase 3)
- SOD1 (superoxide dismutase 1)

Gene list: decreased corpora lutea number
fewer than normal numbers of yellow endocrine body formed in the ovary after follicle rupture in a given oestrous cycle (Mammalian Phenotype Ontology, MP_0002680)
Link: http://www.informatics.jax.org/searches/Phat.cgi?id=MP:0002680
